Gene list: H3K36me3_Pancreatic Islets
Species: Homo sapiens
Database: Harmonizome dataset Roadmap Epigenomics Histone Modification Site Profiles
Set type: histone modification site profile
Association: gene-histone modification site profile associations by modification of histone near gene in cell or tissue
Measurement: histone DNA-binding by ChIP-seq

Genes (103):
- SNORD115-2 (small nucleolar RNA, C/D box 115-2)
- ZPBP2 (zona pellucida binding protein 2)
- SNORD83A (small nucleolar RNA, C/D box 83A)
- PMS2CL (PMS2 C-terminal like (pseudogene))
- SNORD70 (small nucleolar RNA, C/D box 70)
- MIR186 (microRNA 186)
- MIR3614 (microRNA 3614)
- SNORA18 (small nucleolar RNA, H/ACA box 18)
- SNORD31 (small nucleolar RNA, C/D box 31)
- ZNF439 (zinc finger protein 439)
- NEUROG3 (neurogenin 3)
- SNORA5C (small nucleolar RNA, H/ACA box 5C)
- SNORD30 (small nucleolar RNA, C/D box 30)
- ZNF404 (zinc finger protein 404)
- MIRLET7A1 (microRNA let-7a-1)
- SNORA33 (small nucleolar RNA, H/ACA box 33)
- SNORD38B (small nucleolar RNA, C/D box 38B)
- LCOR (ligand dependent nuclear receptor corepressor)
- SCML1 (Scm polycomb group protein like 1)
- QRFP (pyroglutamylated RFamide peptide)
- SLC13A3 (solute carrier family 13 member 3)
- MIR3127 (microRNA 3127)
- SNORD38A (small nucleolar RNA, C/D box 38A)
- SNORD115-13 (small nucleolar RNA, C/D box 115-13)
- KCNK16 (potassium two pore domain channel subfamily K member 16)
- HOXB8 (homeobox B8)
- MIRLET7F1 (microRNA let-7f-1)
- ZMAT2 (zinc finger matrin-type 2)
- ACTL7A (actin like 7A)
- H3C6 (H3 clustered histone 6)
- MIR3658 (microRNA 3658)
- ZBED6 (zinc finger BED-type containing 6)
- GLIS3-AS1 (GLIS3 antisense RNA 1)
- MIR4765 (microRNA 4765)
- MIR219A2 (microRNA 219a-2)
- MIR4292 (microRNA 4292)
- SNORA5A (small nucleolar RNA, H/ACA box 5A)
- GPR148 (G protein-coupled receptor 148)
- SLC25A2 (solute carrier family 25 member 2)
- YY2 (YY2 transcription factor)
- MIR30E (microRNA 30e)
- SNORD97 (small nucleolar RNA, C/D box 97)
- DND1 (DND microRNA-mediated repression inhibitor 1)
- PCDHB17P (protocadherin beta 17 pseudogene)
- SNORA11 (small nucleolar RNA, H/ACA box 11)
- MIR939 (microRNA 939)
- ERVV-2 (endogenous retrovirus group V member 2, envelope)
- MIR3620 (microRNA 3620)
- SNORA10 (small nucleolar RNA, H/ACA box 10)
- SNORD105B (small nucleolar RNA, C/D box 105B)
- PCDHGA7 (protocadherin gamma subfamily A, 7)
- ZBED10P (zinc finger BED-type containing 10, pseudogene)
- MIR539 (microRNA 539)
- SNORD4A (small nucleolar RNA, C/D box 4A)
- MEIOC (meiosis specific with coiled-coil domain)
- PCDHB2 (protocadherin beta 2)
- SNORD99 (small nucleolar RNA, C/D box 99)
- MIR4263 (microRNA 4263)
- EVX2 (even-skipped homeobox 2)
- ZIC4 (Zic family zinc finger 4)
- SNORD22 (small nucleolar RNA, C/D box 22)
- MIR27B (microRNA 27b)
- MIR127 (microRNA 127)
- LOC648987
- MPHOSPH9 (M-phase phosphoprotein 9)
- SNORD58C (small nucleolar RNA, C/D box 58C)
- MIR26A2 (microRNA 26a-2)
- SNORA62 (small nucleolar RNA, H/ACA box 62)
- MIR569 (microRNA 569)
- MIR1304 (microRNA 1304)
- HOXA11-AS (HOXA11 antisense RNA)
- HOXA11 (homeobox A11)
- SNORD18C (small nucleolar RNA, C/D box 18C)
- SNORD33 (small nucleolar RNA, C/D box 33)
- SNORD11 (small nucleolar RNA, C/D box 11)
- SNORA60 (small nucleolar RNA, H/ACA box 60)
- SNORD117 (small nucleolar RNA, C/D box 117)
- DQX1 (DEAQ-box RNA dependent ATPase 1)
- MLLT10P1 (MLLT10 pseudogene 1)
- ANXA2P1 (annexin A2 pseudogene 1)
- SCARNA15 (small Cajal body-specific RNA 15)
- SNORD115-33 (small nucleolar RNA, C/D box 115-33)
- SNORA71C (small nucleolar RNA, H/ACA box 71C)
- MIR1248 (microRNA 1248)
- MIR4721 (microRNA 4721)
- PCDHGB1 (protocadherin gamma subfamily B, 1)
- LOC642236
- MIR4758 (microRNA 4758)
- CLDN15 (claudin 15)
- MIR2467 (microRNA 2467)
- SLED1 (proteoglycan 3, pro eosinophil major basic protein 2 pseudogene)
- MIR23B (microRNA 23b)
- SNORD32A (small nucleolar RNA, C/D box 32A)
- FLJ36000 (uncharacterized FLJ36000)
- SNORA41 (small nucleolar RNA, H/ACA box 41)
- BNIPL (BCL2 interacting protein like)
- PTPRA (protein tyrosine phosphatase receptor type A)
- SNORD116-13 (small nucleolar RNA, C/D box 116-13)
- SRRM5 (serine/arginine repetitive matrix 5)
- SNORA81 (small nucleolar RNA, H/ACA box 81)
- SNORD5 (small nucleolar RNA, C/D box 5)
- LOC729603
- LRFN1 (leucine rich repeat and fibronectin type III domain containing 1)
